GOMF_HISTONE_H3K4_TRIMETHYLTRANSFERASE_ACTIVITY
Mus musculus, MSigDB 2026.2.Mm, GO molecular function

histone H3K4 trimethyltransferase activity

Exact source: GO:0140999

Members (5):
- Kmt2a (lysine (K)-specific methyltransferase 2A)
- Prdm9 (PR domain containing 9)
- Smyd1 (SET and MYND domain containing 1)
- Smyd2 (SET and MYND domain containing 2)
- Smyd3 (SET and MYND domain containing 3)
